Organism: Mus musculus
Source: Mouse Genome Informatics, Mammalian Phenotype annotations of single-gene genotypes

Genes whose perturbation gives this phenotype (4):
- Cebpb (CCAAT/enhancer binding protein beta): Cebpb<tm1Vpo>/Cebpb<tm1Vpo> PMID:7744000
- Foxp3 (forkhead box P3): Foxp3<sf>/Y PMID:2053595
- Fzd9 (frizzled class receptor 9): Fzd9<tm1Uta>/Fzd9<tm1Uta> PMID:15572594
- Il10rb (interleukin 10 receptor, beta): Il10rb<tm1Agt>/Il10rb<tm1Agt> PMID:9463407

Further genes annotated to more specific terms (2):
- Cxcr2 (C-X-C motif chemokine receptor 2)
- Hr (Hr, lysine demethylase and nuclear receptor corepressor)

Phenotype: abnormal lymph node medullary cord morphology
any structural anomaly of the dense rope-like structures of lymphatic tissue located between the medullary sinuses in the medulla of a lymph node
Identifier: MP:0011224
Synonyms: abnormal lymph cords morphology
Parent terms: is a abnormal lymph node medulla morphology
Child terms with annotated genes: lymph node medullary cord hyperplasia (2)
